microRNA set: AC005307.1
Species: Homo sapiens
Database: miEAA, NPInter mature

microRNAs (7):
hsa-miR-320b, hsa-miR-320c, hsa-miR-320d, hsa-miR-425-5p, hsa-miR-4429, hsa-miR-455-3p, hsa-miR-6884-5p
